RASSF8-AS1
Homo sapiens, Enrichr library lncHUB lncRNA Co-Expression

Set type: genes whose expression correlates most with the named gene across public RNA-seq samples
Resource: https://amp.pharm.mssm.edu/lnchub/

Genes (100):
- USP11 (ubiquitin specific peptidase 11)
- SLC45A1 (solute carrier family 45 member 1)
- RAB41 (RAB41, member RAS oncogene family)
- PCDHGB4 (protocadherin gamma subfamily B, 4)
- PCDHGB5 (protocadherin gamma subfamily B, 5)
- PCDHGA11 (protocadherin gamma subfamily A, 11)
- PFKM (phosphofructokinase, muscle)
- PCDHGA9 (protocadherin gamma subfamily A, 9)
- TUBG2 (tubulin gamma 2)
- SLC35B4 (solute carrier family 35 member B4)
- KLHL42 (kelch like family member 42)
- PCDHGA10 (protocadherin gamma subfamily A, 10)
- CSDC2 (cold shock domain containing C2)
- GET1 (guided entry of tail-anchored proteins factor 1)
- ATN1 (atrophin 1)
- B4GAT1 (beta-1,4-glucuronyltransferase 1)
- EID1 (EP300 interacting inhibitor of differentiation 1)
- ARHGEF40 (Rho guanine nucleotide exchange factor 40)
- FBXO44 (F-box protein 44)
- EID2B (EP300 interacting inhibitor of differentiation 2B)
- CYB5D2 (cytochrome b5 domain containing 2)
- PCDHGA6 (protocadherin gamma subfamily A, 6)
- TRPC1 (transient receptor potential cation channel subfamily C member 1)
- PEX12 (peroxisomal biogenesis factor 12)
- PINK1 (PTEN induced kinase 1)
- TK2 (thymidine kinase 2)
- TMEM169 (transmembrane protein 169)
- TRIM23 (tripartite motif containing 23)
- PCDHGB1 (protocadherin gamma subfamily B, 1)
- ZNF843 (zinc finger protein 843)
- RTL8C (retrotransposon Gag like 8C)
- DENND5B (DENN domain containing 5B)
- BBS2 (Bardet-Biedl syndrome 2)
- BEX4 (brain expressed X-linked 4)
- RASSF8 (Ras association domain family member 8)
- SMARCD3 (SWI/SNF related BAF chromatin remodeling complex subunit D3)
- PCDHGA1 (protocadherin gamma subfamily A, 1)
- GNPTG (N-acetylglucosamine-1-phosphate transferase subunit gamma)
- BRD3OS (BRD3 opposite strand)
- IGIP (IgA inducing protein)
- FGFR1OP2 (FGFR1 oncogene partner 2)
- PCDHGA4 (protocadherin gamma subfamily A, 4)
- CLCN6 (Cl-/H+ antiporter 6)
- OGG1 (8-oxoguanine DNA glycosylase)
- SHISA4 (shisa family member 4)
- PCDHGB2 (protocadherin gamma subfamily B, 2)
- WBP2 (WW domain binding protein 2)
- NUDT6 (nudix hydrolase 6)
- APBB1 (amyloid beta precursor protein binding family B member 1)
- MTFR1L (mitochondrial fission regulator 1 like)
- MAGI2 (membrane associated guanylate kinase, WW and PDZ domain containing 2)
- TCEA2 (transcription elongation factor A2)
- MORN4 (MORN repeat containing 4)
- RAB11FIP3 (RAB11 family interacting protein 3)
- LYRM9 (LYR motif containing 9)
- PCDHGC4 (protocadherin gamma subfamily C, 4)
- NIM1K (NIM1 serine/threonine protein kinase)
- RSPH14 (radial spoke head 14 homolog)
- NRSN2 (neurensin 2)
- PCDHGA2 (protocadherin gamma subfamily A, 2)
- SAMD14 (sterile alpha motif domain containing 14)
- ACYP2 (acylphosphatase 2)
- PCDHGB7 (protocadherin gamma subfamily B, 7)
- PCDHGC3 (protocadherin gamma subfamily C, 3)
- ETFRF1 (electron transfer flavoprotein regulatory factor 1)
- GABARAPL2 (GABA type A receptor associated protein like 2)
- POU3F3 (POU class 3 homeobox 3)
- LIX1L (limb and CNS expressed 1 like)
- MOCS2 (molybdenum cofactor synthesis 2)
- PCDHGB6 (protocadherin gamma subfamily B, 6)
- TLCD5 (TLC domain containing 5)
- PCDHGC5 (protocadherin gamma subfamily C, 5)
- ANK2 (ankyrin 2)
- SSPN (sarcospan)
- CD99L2 (CD99 molecule like 2)
- PPFIBP1 (PPFIB scaffold protein 1)
- MAP1LC3B (microtubule associated protein 1 light chain 3 beta)
- PCDHGB3 (protocadherin gamma subfamily B, 3)
- DNAJC18 (DnaJ heat shock protein family (Hsp40) member C18)
- KCTD2 (potassium channel tetramerization domain containing 2)
- GPR173 (G protein-coupled receptor 173)
- PCDHGA7 (protocadherin gamma subfamily A, 7)
- RILPL1 (Rab interacting lysosomal protein like 1)
- CDKL3 (cyclin dependent kinase like 3)
- NLGN1 (neuroligin 1)
- CDIP1 (cell death inducing p53 target 1)
- FAM229B (family with sequence similarity 229 member B)
- C3orf18 (chromosome 3 open reading frame 18)
- ZHX3 (zinc fingers and homeoboxes 3)
- BHLHE41 (basic helix-loop-helix family member e41)
- POU6F1 (POU class 6 homeobox 1)
- PCDHGA5 (protocadherin gamma subfamily A, 5)
- IFFO1 (intermediate filament family orphan 1)
- HABP4 (hyaluronan binding protein 4)
- BEX3 (brain expressed X-linked 3)
- MAP3K12 (mitogen-activated protein kinase kinase kinase 12)
- PCDHGA12 (protocadherin gamma subfamily A, 12)
- PCDHGA3 (protocadherin gamma subfamily A, 3)
- PCDHGA8 (protocadherin gamma subfamily A, 8)
- UBE2D4 (ubiquitin conjugating enzyme E2 D4)
